NR4A1
Homo sapiens, Harmonizome dataset Pathway Commons Protein-Protein Interactions

nuclear receptor subfamily 4, group A, member 1. This gene encodes a member of the steroid-thyroid hormone-retinoid receptor superfamily. Expression is induced by phytohemagglutinin in human lymphocytes and by serum stimulation of arrested fibroblasts. The encoded protein acts as a nuclear transcription factor. Translocation of the protein from the nucleus to mitochondria induces apoptosis. Multiple transcript variants encoding different isoforms have been found for this gene. [provided by RefSeq, Jan 2011] (NCBI Entrez Gene Database, 3164)

Link: http://www.ncbi.nlm.nih.gov/gene/3164
Set type: interacting protein
Association: protein-protein associations from low-throughput or high-throughput protein-protein interaction data
Measurement: association by data aggregation

Genes (208):
ABCA5, ABCB11, ABCC6, ABCG8, AKT1, AKT2, AKT3, AMMECR1L, ANAPC15, ANKIB1, ARHGEF10L, ARHGEF5, ASXL1, ATXN1, AURKA, BBS10, BCL2, BCL2A1, BCL2L10, BNIP3L, C1orf35, C8orf33, CALU, CCDC28A, CCNB3,
CCNG1, CD2AP, CDKN1A, CENPB, CHD1L, CHD3, CHD4, CHEK2, CHMP2B, CLIP4, CLU, CNOT8, CPT1A, CSNK2A2, CTNNB1, CTTN, CUTA, CYREN, DCAF1, DDX55, DENND6B, DEXI, DIABLO, DNAJC8, DRAP1,
DUX3, DYNC1I1, EBAG9, EEF1A1, EHHADH, EIF1AY, ELOF1, EP300, EPB41L4A, ERC1, ESF1, FABP3, FAF1, FGF12, FOS, FXYD3, GADD45GIP1, GARIN6, GCC1, GK, GLIPR2, GLOD4, GLUD1, HADHA, HDAC6,
HES1, HIF1A, HMGB2, HMGN3, HNRNPA2B1, HOXD8, HRAS, HSP90AB1, HSP90B1, HSPH1, HYCC2, IFRD2, INTS3, IPPK, KANSL2, KAT2B, KDM4D, KLF3, LSS, MAP2, MAP3K1, MAPK1, MAPK8, MAPKAPK3, MAPKAPK5,
MATR3, MDM2, MED1, MED31, MPDZ, MSL3, MTA2, MYBBP1A, MYT1L, NACAD, NCBP3, NCOA1, NCOA2, NCOA3, NCOR2, NFKB1, NOC2L, NOL7, NOP16, NOPCHAP1, NR3C1, OTUD6B, PCDHGC3, PCLO, PDAP1,
PELP1, PHIP, PIN4, PLXND1, PML, POLA2, POLB, PPARG, PPBP, PPM1A, PPP2R3B, PRDX4, PRDX6, PREPL, PRR15, PSMC5, PSMD4, RABEPK, RAD51AP1, RBL1, ROBO2, RPL22, RPL23A, RPL29, RPL30,
RPL39L, RPL7, RPS28, RPS6KA1, RPS6KA3, RPS6KA5, RPS6KA6, RTN4, RXRA, RXRG, SART3, SEPTIN4, SERPINA4, SERPING1, SERTAD1, SLAIN2, SLC25A4, SMAD3, SMARCC1, SMARCE1, SOCS4, SPACA9, SPANXN4, SPC24, SPRR4,
SRC, SRP19, SRSF5, SRSF9, STAT3, SUGT1, SUMO2, SUPT16H, TAF1, TBC1D22B, TCF4, TERF1, TMA7, TMEM252, TMOD3, TOP2A, TP53, TRIM28, TRIM44, TTLL7, TUBB4A, UBC, UBD, UBE2S, VASP,
VCY, VHL, VRK1, WDR5, YWHAZ, ZNF239, ZNF331, ZNF579
